PMC6247470 F3
Homo sapiens, Enrichr library PFOCR Pathways 2023

Study: PMC6247470
Set type: genes read from a pathway figure of a published paper
Resource: https://pfocr.wikipathways.org/

Genes (9):
- MYD88 (MYD88 innate immune signal transduction adaptor)
- MTOR (mechanistic target of rapamycin kinase)
- PPARA (peroxisome proliferator activated receptor alpha)
- TNF (tumor necrosis factor)
- CD36 (CD36 molecule (CD36 blood group))
- BMP4 (bone morphogenetic protein 4)
- HMGCR (3-hydroxy-3-methylglutaryl-CoA reductase)
- FAS (Fas cell surface death receptor)
- BAX (BCL2 associated X, apoptosis regulator)
